Organism: Homo sapiens
Source: Harmonizome dataset Pathway Commons Protein-Protein Interactions
Set type: interacting protein
Association: protein-protein associations from low-throughput or high-throughput protein-protein interaction data
Measurement: association by data aggregation

Genes (1000):
A2M AARS1 ABCE1 ABCF1 ABCG2 ACACA ACAT1 ACLY ACO2 ACOT13 ACP1 ACP2 ACSM3 ACTBL2 ACTC1 ACTN4 ACTR2 ACTR3 ADAMTSL4 ADARB2 ADGRE5 ADNP ADRB2 AFDN AGFG1
AHNAK AIMP2 AK2 AKR1C1 AKR7A2 ALDH18A1 ALDH1B1 ALDOA ALPP ALYREF ANKHD1 ANKRD17 ANP32B ANXA1 ANXA2 AP2A1 AP2A2 AP2B1 AP2M1 AP2S1 APMAP APOBEC3C APOE APRT ARCN1
ARF5 ARF6 ARHGEF1 ARID1B ARID5B ARL2 ARPC3 ARPC4 ASAH1 ASCC3 ASIC1 ASIC2 ASIC3 ASNS ATAD3A ATIC ATP1B3 ATP5F1A ATP5F1B ATP5F1C ATP5ME ATP5PO ATP6AP1 ATP6V0A1 ATP6V1A
ATP6V1B1 ATP6V1B2 ATP6V1C1 ATP6V1D ATP6V1E1 ATP6V1G1 ATP6V1H ATXN2 ATXN2L BAG2 BAG6 BANF1 BCKDK BEND3 BLVRB BMP2K BOLA2 BROX BSG BTD BTN2A1 BUB3 BYSL BZW2 C1QBP
CACYBP CAD CAND1 CAP1 CAPN1 CAPNS1 CAPRIN1 CAPZA1 CAPZB CBL CBX1 CBX3 CCAR1 CCT2 CCT3 CCT4 CCT5 CCT6A CCT7 CCT8 CD109 CD276 CD2AP CD36 CD44
CD63 CD9 CDK1 CELF2 CENPV CFL1 CHCHD3 CHD2 CHD4 CHD8 CHMP1A CHMP1B CHMP2A CHMP2B CHMP3 CHMP4B CHMP5 CIRBP CKAP5 CLIC1 CLIC2 CLIC5 CLK3 CLN5 CLNS1A
CLPTM1 CLTA CLTB CLTC CLU CNBP CNN2 CNOT1 COASY COG5 COG7 COL5A1 COLGALT1 COMT COPA COPB1 COPE CORO1B CORO1C CPM CPNE1 CPSF6 CPSF7 CRTAP CSE1L
CSNK1A1 CSNK1A1L CSNK2A1 CSNK2B CTSD CTSH CUL2 CYCS DAB2 DARS1 DAZAP1 DBN1 DDB2 DDOST DDX1 DDX17 DDX18 DDX21 DDX39B DDX3X DDX42 DDX47 DDX5 DDX6 DECR1
DHX15 DHX16 DHX30 DIAPH1 DIMT1 DLD DNAJB1 DNAJC13 DNAJC5 DNAJC7 DNASE2 DNM2 DNMT1 DPP7 DRG1 DSG1 DSG2 DYNC1H1 EBNA1BP2 ECE1 ECPAS EDC4 EEF1B2 EEF1D EEF1E1
EEF2 EFTUD2 EIF2S1 EIF2S3 EIF3A EIF3B EIF3C EIF3D EIF3E EIF3F EIF3I EIF3K EIF3L EIF4A1 EIF4A3 EIF4E EIF4G1 EIF4G2 EIF4H EIF5 EIF5B ELAVL1 EMC1 EMD EMG1
ENO1 EPB41 EPN1 EPRS1 EPS15 EPS15L1 ERLIN1 ERLIN2 ERO1A ESD ESYT1 ESYT2 ETF1 EXOC3 EXOC4 EYS FAM120C FARSB FASN FAU FBL FBN1 FBXO6 FDFT1 FEN1
FERMT3 FKBP10 FKBP4 FKBP9 FLNA FLNB FLNC FLOT1 FLOT2 FMNL1 FN1 FOLR1 FSCN1 FTH1 FUBP1 FUBP3 FUS FYN G3BP1 G6PD GAA GALE GALK1 GANAB GAPDH
GAR1 GART GBA1 GDI2 GGH GLMP GLRX3 GLUD1 GMPS GNAI1 GNAI2 GNAI3 GNAS GNB1 GNB1L GNB2 GNB4 GNG12 GNS GOLGA7 GP1BB GPRC5A GRB2 GSTK1 GSTO1
GSTP1 GTF2B GTPBP4 GUSB H1-4 H1-5 H2AC1 H2AZ2 H2BC11 H2BC12L H2BC13 H2BC21 H3-4 H4C6 HADHA HBA2 HBE1 HBG1 HBG2 HBZ HDAC1 HEATR1 HELZ HEXA HIP1
HIP1R HK2 HMGA1 HMGB1 HMGB2 HNF4A HNRNPA0 HNRNPA1 HNRNPA1L2 HNRNPA2B1 HNRNPA3 HNRNPAB HNRNPC HNRNPCL1 HNRNPD HNRNPDL HNRNPF HNRNPH1 HNRNPH2 HNRNPH3 HNRNPK HNRNPL HNRNPM HNRNPR HNRNPU
HP1BP3 HSBP1 HSD17B10 HSP90AA1 HSP90AB1 HSPA13 HSPA1B HSPA5 HSPA8 HSPA9 HSPB1 HSPD1 HSPE1 HSPG2 HYOU1 IARS1 IDI1 IGF2BP1 IGF2BP2 IGF2BP3 IGF2R IGHG1 ILF2 ILF3 ILK
IMMT IMPDH2 INO80B INPPL1 IPO4 IPO5 IPO7 IQGAP1 IST1 ITGA3 ITGA4 ITGA5 ITGAV ITGB1 ITSN2 KANK2 KARS1 KHSRP KIDINS220 KIF2C KPNA2 KPNB1 KRT1 KRT10 KRT16
KRT18 KRT19 KRT2 KRT31 KRT5 KRT6A KRT8 KRT9 L1CAM LAMA5 LAMC1 LAMP1 LAMP2 LAMTOR1 LANCL1 LARP1 LARS1 LASP1 LCP1 LDHA LDHB LGALS1 LGALS3BP LMNA LMNB1
LNPEP LONP1 LRBA LRPAP1 LRPPRC LRRC59 LSM12 LSM3 LYN LYPD3 LYPLA1 LYPLA2 M6PR MACF1 MACROD1 MACROH2A1 MAN2B1 MAP4 MAPRE1 MARCKS MARS1 MATR3 MAX MBNL1 MCAT
MCM2 MCM3 MCM4 MCM5 MCM6 MCM7 MDH2 MDN1 MEIS1 MEMO1 MIF MISP MITD1 MPP1 MRPL13 MRPL19 MRPL43 MRPS23 MRPS28 MRPS34 MRPS6 MRTO4 MSN MTHFD1 MTREX
MYBBP1A MYC MYH10 MYH9 MYL12B MYL4 MYL6 MYO18A MYO1B MYO1D MYO3B MYOF NAA15 NAA38 NACA NAPA NAPG NARS1 NAT10 NCBP1 NCEH1 NCOR2 NCSTN NDUFA2 NDUFA5
NDUFA9 NDUFS1 NDUFS3 NDUFV2 NECAP2 NEXN NHP2 NOMO1 NONO NOP58 NPC1 NPM1 NQO1 NSUN2 NTPCR NUCLEOLIN NUDC NUDT21 NUFIP2 NUP155 NUP188 NUP205 NUP210 NUP214 NUP93
OGDH OGT OLA1 P3H1 P4HA1 P4HTM PA2G4 PABPC1 PABPC4 PACSIN3 PAFAH1B2 PAFAH1B3 PAICS PARP1 PARP12 PBXIP1 PCBP1 PCBP2 PCM1 PCMT1 PCNA PCYOX1 PDAP1 PDCD10 PDCD5
PDCD6 PDCD6IP PDHA1 PDHB PDIA6 PDLIM5 PELP1 PES1 PFDN2 PFKL PFKP PFN1 PGAM5 PGK1 PHB1 PHB2 PHF5A PHGDH PI4KA PICALM PIGR PIGS PIGT PIK3R2 PIN1
PKM PKP4 PLA2G15 PLBD1 PLEC PLOD1 PLOD2 PLOD3 PLXNB2 PML PMVK PNP POC1A POC1B PODXL2 POFUT4 POLR1C POLR2C PON2 PPA1 PPIA PPID PPIH PPIL1 PPP1CA
PPP1CB PPP1R10 PPP1R12A PPP2CA PPP2R1A PPT1 PRDX1 PRDX2 PRDX3 PRDX6 PRKCB PRKDC PRMT1 PRMT5 PRPF19 PRPF3 PRPF4 PRPS2 PRRC2C PSAP PSMA1 PSMA2 PSMA3 PSMA4 PSMA5
PSMA6 PSMA7 PSMB1 PSMB2 PSMB3 PSMB5 PSMB6 PSMC5 PSMC6 PSMD11 PSMD12 PSMD13 PSMD2 PSMD3 PSMD9 PSME3 PSMG1 PSMG2 PTBP1 PTGES3 PTPN11 PTPN23 PUF60 PUM1 PYCR1
QARS QKI RAB10 RAB11B RAB22A RAB35 RAB5C RAB7A RAC1 RAC2 RACK1 RAE1 RAI14 RALB RALY RAN RANBP1 RANGAP1 RAP1B RAP2B RARS1 RAVER1 RBAK RBBP4 RBM12
RBM14 RBM3 RBM33 RBM4 RBMX RCC1 RCC2 RCN1 RCN2 RECQL4 RFC4 RLF RNH1 RPA1 RPA2 RPL10 RPL10A RPL11 RPL12 RPL13 RPL13A RPL14 RPL15 RPL17 RPL18
RPL18A RPL19 RPL21 RPL22 RPL23 RPL23A RPL24 RPL26 RPL27A RPL28 RPL29 RPL3 RPL30 RPL31 RPL35 RPL36 RPL38 RPL4 RPL5 RPL6 RPL7 RPL7A RPL8 RPLP0 RPLP2
RPN1 RPS10 RPS11 RPS13 RPS14 RPS15 RPS15A RPS16 RPS18 RPS19 RPS2 RPS20 RPS21 RPS23 RPS24 RPS25 RPS26 RPS27 RPS28 RPS3 RPS3A RPS4X RPS5 RPS6 RPS7
RPS8 RPS9 RPSA RRAS RRAS2 RREB1 RSBN1 RSL1D1 RSU1 RTCB RTN4RL2 RTRAF RUVBL1 RUVBL2 S100A11 S100A7 S100A8 SACK1B SACK1H SAR1A SAR1B SARS1 SART1 SART3 SBDS
SCAP SCARB1 SCARB2 SCO2 SCRIB SDCBP SDHA SDHB SEC22B SEC23B SEC24C SEC31A SEC61B SEL1L SEPTIN2 SEPTIN7 SEPTIN9 SERPINA1 SERPINA3 SET SETD3 SF1 SF3A3 SF3B1 SF3B3
SF3B4 SFPQ SFXN3 SGSH SIAE SIPA1 SLC25A1 SLC25A5 SLC2A1 SLC35F6 SLC3A2 SLIRP SMAP2 SMARCA5 SMCHD1 SNAP23 SND1 SNRNP200 SNRNP70 SNRPA SNRPA1 SNRPB SNRPC SNRPD1 SNRPD2
SNRPD3 SNRPE SNRPF SNU13 SNX3 SPECC1 SPTBN1 SQSTM1 SRI SRM SRP14 SRP9 SRSF1 SRSF3 SRSF6 SRSF9 SSB SSBP1 SSR1 SSRP1 ST13 STAT5B STIP1 STMN1 STON2
STT3A STT3B STX4 STX8 STXBP3 SUB1 SUGP1 SUMF1 SUMO1 SUMO2 SUMO3 SUN2 SUPT5H SVIL SYK SYNCRIP TACSTD2 TAF1 TAGLN2 TARDBP TARS1 TBC1D15 TCERG1 TCP1 TFAM
TFRC TGM2 TIA1 TIAL1 TK1 TKT TLN1 TM9SF1 TMEM192 TMOD3 TMPO TMX3 TNPO1 TOMM34 TOP1 TOP2A TPBG TPM1 TPM2 TPM3 TPP1 TPR TRAP1 TREML2 TRIM28
TRIM69 TRIP6 TSLIG3A TSPEAR TSR1 TTC9C TTLL12 TUBB TUBB4A TUBB4B TUBB6 TUFM TXN TXNDC15 TYMS U2AF1 U2AF2 UBAP2L UBC UBE2L3 UBE2M UBE2N UBE2NL UBL5 UBR4
UCK2 UPF1 USP15 USP39 UTP18 VAMP7 VAMP8 VAPA VARS1 VASP VCAM1 VCL VCP VDAC1 VDAC2 VIM VPS26A VPS28 VPS35 VPS37C VTA1 VTI1B WDR33 WDR36 XPO1
XPO5 XRCC5 XRCC6 YARS1 YBX1 YES1 YTHDF2 YWHAB YWHAE YWHAG YWHAH YWHAQ YWHAZ ZMYND11 ZNF106 ZNF174 ZNF317 ZNF362 ZNF462 ZNF592 ZNF687 ZNF768 ZSCAN12 ZW10 ZYX

Set: STOM
stomatin. This gene encodes a member of a highly conserved family of integral membrane proteins. The encoded protein localizes to the cell membrane of red blood cells and other cell types, where it may regulate ion channels and transporters. Loss of localization of the encoded protein is associated with hereditary stomatocytosis, a form of hemolytic anemia. There is a pseudogene for this gene on chromosome 6. Alternative splicing results in multiple transcript variants. [provided by RefSeq, Jul 2012] (NCBI Entrez Gene Database, 2040)
Link: http://www.ncbi.nlm.nih.gov/gene/2040
